Organism: Mus musculus
Source: CellMarker 2.0
Tissue: Retina
Condition: normal

Marker genes (3):
- Vim (vimentin): experiment (PMID 34273276)
- Rock2 (Rho-associated coiled-coil containing protein kinase 2): experiment (PMID 34273276)
- Tagln (transgelin): experiment (PMID 34273276)

Cell type: Myofibroblast, Retina
Cell Ontology: CL:0000186
Papers: Specialized endothelial tip cells guide neuroretina vascularization and blood-retina-barrier formation. Developmental cell 2021 (PMID 34273276)
